Disease: mesomelic dysplasia-digital anomalies-intellectual disability syndrome
Species: Homo sapiens
Database: GenCC gene-disease validity submissions
Identifier: MONDO:0858998

Genes (1):
- AFF3 (ALF transcription elongation factor 3): supportive (autosomal dominant, Orphanet) PMID:33961779
